# death-inducing signaling complex

Organism: Bos taurus
Source: Gene Ontology annotations
Aspect: cellular component
Evidence codes: IBA biological aspect of ancestor; IEA electronic annotation

A protein complex formed by the association of signaling proteins with a death receptor upon ligand binding. The complex includes procaspases and death domain-containing proteins in addition to the ligand-bound receptor, and may control the activation of caspases 8 and 10.

Genes annotated directly (4):
- CFLAR (CASP8 and FADD like apoptosis regulator): part of, IEA
- FADD (Fas associated via death domain): part of, IEA
- CASP3 (caspase 3): part of, IBA
- RIPK1 (receptor interacting serine/threonine kinase 1): part of, IEA

Further genes annotated to more specific terms (1):
FAS

Identifier: GO:0031264
Synonyms: death receptor-induced signaling complex; death receptor-induced signalling complex; death-inducing signalling complex; DISC; DISC protein complex
Parent terms: is a plasma membrane protein complex
Child terms with annotated genes: CD95 death-inducing signaling complex (2)
